gamma-aminobutyric acid transport
Homo sapiens, Harmonizome dataset GO Biological Process Annotations 2023

The directed movement of gamma-aminobutyric acid (GABA, 4-aminobutyrate), an amino acid which acts as a neurotransmitter in some organisms, into, out of or within a cell, or between cells, by means of some agent such as a transporter or pore. (Gene Ontology, GO_0015812)

Link: http://amigo.geneontology.org/amigo/term/GO_0015812
Set type: biological process
Association: gene-biological process associations from curated gene annotations
Measurement: association by literature curation

Genes (7):
- NHERF1 (NHERF family PDZ scaffold protein 1)
- SLC32A1 (solute carrier family 32 member 1)
- SLC6A1 (solute carrier family 6 member 1)
- SLC6A11 (solute carrier family 6 member 11)
- SLC6A12 (solute carrier family 6 member 12)
- SLC6A13 (solute carrier family 6 member 13)
- SLC6A6 (solute carrier family 6 member 6)
